HP_HYPEREXTENSIBILITY_OF_THE_FINGER_JOINTS
Homo sapiens, MSigDB 2026.2.Hs, Human Phenotype Ontology

Hyperextensibility of the finger joints. The ability of the finger joints to move beyond their normal range of motion. [https://orcid.org/0000-0002-0736-9199]

Exact source: HP:0001187

Members (29):
PKDCC, BRAF, NFASC, KCNH1, HDAC4, LMX1B, GNB2, ZFX, PLAA, FGD1, OTUD6B, RPS6KA3, TMCO1, MAP2K2, PRR12, HRAS, KRAS, COL1A2, MED12, IFITM5, COL5A1, GORAB, ASAH1, SMS, PIGG,
PTDSS1, MAP2K1, FBN1, SP7
